KURAMOCHI
Homo sapiens, Harmonizome dataset Klijn et al., Nat. Biotechnol., 2015 Cell Line Gene Expression Profiles

Set type: cell line
Association: gene-cell line associations by differential expression of gene across cell lines
Measurement: gene expression by RNA-seq

High expression (951):
CCDC146, GDPD5, NRBP2, SZRD1, PHACTR4, AIF1L, PUF60, CCNY, MYL9, WLS, GBP1, CNOT4, ZNF707, ELMO2, DNAI7, GPR162, LYPLA2, BCAT1, IGFBP7, NDUFB2, AFAP1L2, BCAM, TBX19, PTGS1, S100A4,
PHF23, FGFR1OP2, FIS1, DELE1, STK38L, TLL2, BOC, ETFRF1, IFI6, IL11RA, MED21, DCDC2B, C1QTNF3, EIF4G3, INTS13, RPL12, STX18, IGFBP2, PEA15, RAPGEF3, MORN1, UBE2H, RASSF8, TRAPPC1, TM2D1,
PILRB, PTPN13, ARL4D, CALD1, PDLIM7, FABP3, MNMIP1, COQ8B, PLD2, AHDC1, MAPK15, ZNF251, PARD3B, TAGLN, AFDN, PLEKHG2, KRAS, TMEM139, ABT1, TMEM234, PEX14, FBXO42, KIAA1217, MSLN, FZD6,
SRRM5, LMOD1, VAMP3, ZNF250, SLC15A3, LSMEM1, NCDN, IFI27, CAPZB, LIMK2, GNG5, MECR, SLC48A1, PPFIBP1, ABLIM1, LY6E, TRAPPC14, RAI14, MAF1, IL17RD, TSPAN18, NAA38, CMYA5, ZYX, LRRC42,
GSTM4, UCKL1, USP25, ZHX2, PPP1R12B, CSRP1, HMG20A, PLEKHG1, TMEM102, ZNF428, SLC35H1, THBS3, AUNIP, CAGE1, TGM1, PLTP, ERI3, DCAF8, FCHSD1, ZFTA, TM7SF3, IRF9, RNF31, LAMTOR4, PTPN14,
RAB6B, VPS28, NAT14, ATP2B4, BTN2A1, NDUFB2-AS1, MIR497HG, SAP25, S100A13, AKR7A2, DMKN, FGF18, BACC1, KIAA0319L, SPAG17, TRIM38, ARHGEF17, LINC00310, NPR3, ISG15, AKAP6, HS6ST1, ITM2C, TMEM35B, TMEM160,
STX12, LIMS1, MAP3K6, GABARAP, UROD, ACOT8, SPAG7, PEF1, FHL3, PRR5L, UBE2E2, SULT1A2, MRPS14, COMMD5, SSPN, ECI1, FER1L5, SAT2, LYRM4, GTF2I, THAP8, SPTAN1, ATP5MF, PARP12, ST3GAL3,
NPR1, PODXL, S100A1, ACTA2, RERE, SPON1, GPATCH3, ARHGEF40, ACADVL, NECTIN2, VANGL2, MEIS1, MIR4658, CSKMT, TRPV1, HHIPL2, SMIM12, TMEM50A, SLC37A3, CCDC150, HMGN3, ZNF789, DMAC2, TENT5B, SULT1A1,
FAM53C, TCF7L1, CAP2, RNASEK-C17orf49, SKI, ZFTRAF1, NDUFA2, ZNF16, NOL4L, LRRC41, QPRT, CAMTA1, PHOX2A, CLN5, PLEKHG4B, HDAC3, FYN, C8orf44, LAPTM4B, AGAP3, DNAJC18, SELENOW, PARP10, ABCB8, PSENEN,
SERTAD3, RDH5, DEGS1, TNNC1, LOC100506207, HP1BP3, MICOS10, SSC4D, LDLRAD2, CASP9, TMOD1, MIR324, EXT1, IQCC, ELP5, TP53, NEDD8-MDP1, CASTOR3P, RNF5, CRABP2, PAX8, TRIP6, AGRN, TMEM69, EFNB3,
UQCC1, MX1, BCL9, DYRK1B, XRCC1, NEDD8, PHPT1, MYLK2, EXOSC10, ELOVL1, GEMIN7, UBE2G2, RBMS1, FBLIM1, FAM229B, CCDC18, SLIT2, RNF181, BST2, PFDN1, NFKBID, CIC, TMEM65, LOC100130027, CARNS1,
SFXN5, NUDT16L1, LRCH4, LINC01128, ARL13B, SHROOM3, ZBTB4, CHRAC1, NBPF14, ENO3, PPP1R16A, TSPAN9, VASN, SELENOP, CXXC5, RAB11FIP2, SPEG, TOM1L2, LOC284023, GAL3ST3, FBXO46, PDZD2, ATXN1, RSRP1, PYCR3,
LOC100507053, SLC35B3, ELOA-AS1, COL9A2, ID1, BBS1, RGS5, KCTD21, DERL1, PROSER3, CCDC152, CYTH2, FGFRL1, LOC100507131, VAMP2, APBB3, PARD3, SORBS1, EPB41L5, CTNS, DNAJB6, RABAC1, HSPG2, PEX19, KAZN,
CPLANE1, NSMF, GSTM2, SFT2D2, TMEM219, QPCTL, ZBTB46, KHDRBS3, AMOTL2, HDAC7, HMGN3-AS1, ADPRS, ITPA, ENY2, LOC148413, CAPN12, TTLL9, RANGRF, NDUFB9, C1orf198, DHRS1, SLC25A13, MYH10, LYPD1, OPA3,
TBC1D31, HELZ2, MASTL, FBXO44, NUAK2, CACHD1, MFGE8, ELOA, HEG1, CDK18, RPL8, RHPN1, CD47, FRMD8, DISP1, PAQR6, SYNPO, GPR39, LAMA5, TBCB, PDHB, ASAP1, DDOST, C8orf82, LOC100506713,
ZNHIT1, SMARCD3, AK2, ZBTB22, ADGRG2, EFEMP2, OSER1-DT, TMEM14C, LCA5, STON1, TMEM256, YIF1B, STON1-GTF2A1L, ATP6V1B1, PMS2P1, REC8, RSPO1, IFT25, EXOC4, GNG12, SLC4A2, RPS15AP10, TMEM222, UBE2V1, IFITM3,
PARP4, CCNL2, KCNE2, SLC41A1, PSMB2, PARS2, FPGS, ERF, DNM3, KLC4, SNX16, SLC50A1, KDM4A, SLC25A35, PPP5C, PILRA, GFUS, ZNF425, SELENBP1, RHEB, SEMA6C, TRAPPC3, SLC2A6, MAML2, REST,
MT-CO1, STAG3L2, ATG4B, LHPP, RNASEK, TYW2, CCN2, KCTD21-AS1, ANKFY1, SAE1, GLIS3, ZNF517, ITM2B, CPAP, ZNF576, CPNE1, PDE6B, LINC01004, CYC1, ALOX12, HCFC1R1, MAK, KPNA6, CCDC80, PUM1,
MSX1, NPAS1, CDH24, COX7A2, PHF20L1, SMG7, ACTN4, ACER2, CYRIB, RBM44, PEDS1-UBE2V1, RPL37, NAB1, C19orf12, TMEM169, LRRC69, ARF5, CACNA1G, STRN4, SMAD6, LOC100287049, ATP5MF-PTCD1, COL2A1, APOE, KIRREL1,
RNF139, RHPN1-AS1, NYNRIN, CCDC9, AKR1A1, AAMDC, WNT2B, PTP4A3, REV3L, ARHGAP29, CLIP3, MRPS28, MARK4, PHLDB1, AKT2, ARHGAP39, DBN1, MST1, NXN, ID3, AKAP12, IFIT1, LOC100507507, TMEM9, LIN37,
SLC12A9, USP33, MGST2, ZNF503, DAB2IP, NSUN4, LAMC1, TRAPPC6A, SNHG12, IPO9, NDUFAB1, CNN3, CHD3, METTL27, ARRDC1-AS1, MGST3, PSPC1, EFNA4, ATOH8, NEDD9, MICU2, PRDX6, ALKBH6, SHISA4, MTBP,
MOSPD3, NCS1, CSTPP1, LBH, FAAP20, KATNIP, AKIRIN1, MRPL14, ISOC2, PARP14, SARS2, ITSN1, DOCK4, SUMO3, GGA2, SRGAP3, GRINA, HIGD2A, ZC3HC1, PRICKLE1, SNORD99, KIF1B, PRDM2, LRRC14, MACROD2,
CRIP2, LINC01000, LOC100506870, SLC2A4, PLXNB1, AIFM3, VPS13B, LOC284600, S1PR5, ZHX1, CEP164, S100A10, SLC39A1, UBE4B, C1orf159, CFAP44, CEP89, PYGM, TEAD2, SRA1, EEF1D, PDE6D, PIGU, ANKRD36BP1, PLEKHG3,
TM9SF4, C8orf33, NHSL3, LRRC61, EPS8L1, EPPK1, PRX, SNORA61, SYCP2, IFT52, KRABD3, CDC42, LPIN3, PIP5K1A, TSPAN17, TRIM62, NLGN2, SNX32, SUSD2, LOC654342, MACF1, GFOD3P, ATP6V0B, RXRB, BHLHE41,
SCAF8, MBOAT1, PTK7, ANKRD33B, CYSTM1, BTN2A3P, HECTD1, HEATR5A, COX5B, AP2S1, RAB4B-EGLN2, TNC, MDH1B, C22orf23, EGLN2, OSER1, SRGAP2, SELENOM, SEMA3B, C1orf53, CFAP221, DLG4, ST6GALNAC6, CLEC16A, MT-TE,
ANKS1A, STK36, DYNC2I1, PBXIP1, TSGA10, NFYC, BSDC1, MYLK, NECAP2, ZSWIM1, YAP1, TPK1, DEDD, TEAD3, BTN2A2, APLP1, POMGNT1, IFT140, LDB1, CEP85, FGGY, EFNB1, MRPS6, PDRG1, DYNLT1,
SLC39A4, GSTK1, GARNL3, POLR2B, CLASRP, GPAA1, PVRIG, MBIP, CAPNS1, COX6C, STAG3, TAX1BP3, LIMS2, WDTC1, LOC100506469, C19orf33, CCNE1, OXR1, SFT2D1, ZNF512B, RAP1GAP, MGAT1, FBXW11, SNORA44, MYLK-AS1,
LRIG3, TM7SF2, TGIF2, INAFM1, ATP5F1E, GLMP, BCL2L1, GALT, DMAC1, SCUBE3, RABIF, DMWD, SDHB, STAT1, OTUD1, DDAH2, BMP6, PIPOX, PAM16, HMGCL, TP53RK, SLC12A8, PTK2, MXD4, DENND2B,
TRPC4AP, MT-ND5, ZNF696, ADHFE1, TMEM120A, MECOM, DNAJC30, PBX1, MED11, TAB2, MRPL20, ZNF629, TAF2, BAD, PLCE1, ASS1, CP, ZFHX2, NUB1, NTAQ1, BTBD19, MEIOB, LOC100506472, AMY2B, SAMD4B,
NSUN5P1, GLIS2, LINC00339, C14orf119, RIC8B, MYL6, EEF2K, PCSK7, METTL17, PDXDC2P, GNAS, U2AF1L4, C1orf216, CYB561D1, BTN3A3, OPTN, CALM3, FIBP, WTIP, CFAP410, YME1L1, COX7A2L, MPDU1, PPIH, ABTB1,
DNAJC16, EMC6, ANKRD13C-DT, RABGAP1L, RNPC3, LOC100287837, LOC653160, SIK3, TRIM46, CLCN6, FZD4, RER1, LIX1L, NPIPA3, SPIDR, ARID4B, SERTAD1, MXRA7, WDR37, TMEM45A, TMEM223, MEX3A, DYNLRB1, NUP153, DNAI4,
SRP54-AS1, SYNC, RYK, ZBTB48, P2RX5-TAX1BP3, CELA2B, NAPEPLD, TMEM14B, WASHC5, SCFD1, ITGAV, KDELR1, GBP2, DCAF6, IFITM1, GRB10, TSPAN7, MYH7B, TMEM147, PMF1, PLD3, ZFAND2B, NECAB3, GPR156, ALKBH4,
LUC7L2, PHKG2, FBXO2, MTG2, MIIP, ZC3H3, CTXN1, MGAT5, POLR2G, WDR26, ARAP3, SLC2A12, SLC45A4, DHDDS, CCDC81, GMPR, MUC1, ZC3HAV1, FAT2, PRKD2, OSGEP, SPATA24, LOC100129148, HDAC1, EMC2,
URI1, GATA2, SUPT5H, NDUFS8, UQCR11, IMMP2L, HMGN4, SVIL, CEACAM19, LEPROT, PSMB5, DIPK1B, GLT8D2, OAZ2, BCL7C, SPECC1, PNKD, SP110, LATS2, NSUN5P2, GLIPR2, MRPL28, RNF144B, LTBP4, PLEKHH2,
SDHAF1, STING1, SRSF11, PLCG1, COX6B1, PEAK1, NUAK1, GEMIN8P4, PGBD2, STRN3, TATDN1, RABGGTA, KLHDC3, SPACA6, WDR91, C5orf15, EVA1B, SDHC, CRTC2, SDHAF2, PPT2, CRELD1, MINK1, SRRM1, PLEKHA4,
BRMS1L, SLC13A3, FAM229A, MIR1282, CMTM7, CTC1, LMCD1, MDP1, AJUBA, SMPDL3B, ZNF34, NSMCE2, MAP4K3, LOC100505991, UCKL1-AS1, ZNF467, MT1F, HSD11B1L, MPHOSPH8, APOL4, EMID1, INPPL1, KDM4A-AS1, LSM2, KCTD1,
PRKCI, YPEL3, SAXO4, ATF6B, NIPBL, C20orf204, GRAMD1A, RNF146, FAM217B, ATP5ME, SLC25A29, CCDC183-AS1, PMF1-BGLAP, ATP6V0E1, CAPS, CHCHD7, ARAP1, SNRPGP15, NPHP1, ZNF644, SEC61A2, TBC1D9B, ATP6V1H, SBSPON, KDM7A-DT,
PHIP, ING5, FTCD, EFR3A, UNKL, ZNF248, KLHL29, TMEM256-PLSCR3, RNF19A, WDR55, LRRC56, SRGAP2B, DVL2, ASAP3, MRPS12, WRAP53, TNNT1, INCA1, STX5, KCTD7, ADAMTS13, ALKBH7, TECTA, SYNGAP1, OSBPL2,
LRRC24

Low expression (634):
TAOK3, SYCP3, ADO, ZNF830, SRP68, CHPT1, TARS3, HDAC8, PPM1L, RHOT1, SLC2A13, LRRCC1, PFN4, NSA2, GAN, LONRF1, ZNHIT3, VPS37A, PTCD2, TAF15, MAPKAPK5, LOC100505549, TMED2, RAD51D, DHRS7,
TRAM2-AS1, SLC30A5, PSMD11, SUZ12, GGNBP2, SLC4A1AP, AGAP2, KICS2, RAD17, RTTN, RMC1, NKAP, CILK1, POC1B, TAF9, GLIDR, PARP16, FBXO9, ABHD5, MANEAL, DHX32, HHAT, AATF, NUDCD3, INTS10,
CGRRF1, SLC25A27, SOCS2, RMI1, SLC35D4, TRIB3, AGAP2-AS1, HOXA5, SNORA50A, UBR7, GPRASP1, BLOC1S6, GALK2, UTP6, CNOT7, HTATSF1, WDR36, LOC100294145, PMS2, C17orf75, MRM1, ZNF616, ETAA1, COQ5, INVS,
SRFBP1, SLC39A6, TFCP2, DDX50, NFYB, ZDHHC2, DOCK5, MIB1, C18ORF21, NKX3-1, PDE8B, MARCHF9, RAD51L3-RFFL, ZNF607, MMUT, TRAPPC8, MISO1, ZNF766, NLE1, ZNF23, TLCD4-RWDD3, SRPRB, IL27RA, DTWD1, PRIM1,
FCRLB, AVL9, PHLPP1, AP2B1, RASA1, LRRC37B, CHMP7, INSIG2, ZNF121, MRPL40, SREK1IP1, PPWD1, KRR1, RNF13, PDS5A, ATP9B, GFM2, TRMT61B, PI4K2B, FGF7P3, AMZ2, ZNF207, RPL23AP53, UBE2D1, CCDC59,
NXT2, TRIM35, PIGN, SENP1, ACD, RALA, AGGF1, WDR7, ZNF200, PPID, GPRASP2, FN3KRP, PEX12, MCM3, URGCP, RBMX2, TCHP, SEC11C, ICE2, CDC5L, CCDC47, RUMY4, PGGT1B, KDSR, SNX25,
ABHD3, FICD, HAUS1, VGF, INTS2, ZNF101, ZNF451, LGALS8-AS1, C9orf43, IER3IP1, CCNH, ZNF236, PARG, SLC35A1, DIP2B, GIN1, RBBP8, WASHC2A, VAMP7, SOWAHD, MAFG-AS1, SLC25A46, B3GNT4, VPS33B, UTP18,
ZBTB18, RAB10, ARK2N, STYK1, LIN54, TRAPPC13, CYB5R4, XPOT, ZNF765, MIR3653, FOXD2-AS1, TMEM158, PINX1, KLF2, NUDT4B, LOC554249, JAKMIP3, XPO7, MAP3K10, CALCOCO2, LOC100508329, CDK5R1, SS18, SIRPB2, TRIM54,
CYP27B1, CWC27, KCTD9, ZC3H12C, NARS1, EIF3B, SLX4IP, AIMP1, GLIPR1, PRKAR2A, ZNF805, FOXD2, ATG4A, RPL17-C18orf32, RXYLT1, ZFP30, FTSJ3, HOXA3, LOC100335030, ZDBF2, MCPH1, KIAA0930, SMPDL3A, ZNF596, EIF2B1,
EMILIN1, ZNF24, SNORD125, AMN, LOC283887, LIG3, ZNF839, MBD2, FANK1, SLC31A2, SNORD58B, ITGB1BP1, ZNF271P, SPDYA, RETSAT, MCF2L2, CEP120, EIF2S1, RNASEH1, FAM220A, BRCC3, SATB2, LOC100507395, R3HCC1, HAUS7,
DDX1, CCT2, SLC44A1, NEIL2, TMEM74B, VBP1, DENND10P1, MINPP1, MIOS, OS9, VPS4B, CLN8, PPTC7, ENOPH1, ARPP19, MSRA, CCT6A, LRRC37A2, RP9, COX11, FAM120AOS, ZBTB14, GATM, CSTF2, DAGLB,
ASNS, ZNF407-AS1, SNX27, ACVR1C, RRM2, TMEM62, NCOA1, LRRN4CL, CEP63, TIMM21, TXNL1, CENPQ, EIF5, LYPLAL1, ELP2, MIR3651, HEXA-AS1, CCDC25, MAPK6, MIR4741, ATL1, NDUFAF2, GPAM, CTDP1, TEKT4P2,
RAB27A, HNF1A, PITPNC1, PTP4A1, SKAP2, ARMCX5-GPRASP2, ATF1, IER2, SUPT3H, GSKIP, BUB3, PSMD12, PRPS2, TBC1D15, ZNF410, YTHDC2, TACO1, ZNF562, ZNF587B, GABPB1, KLLN, LRRC45, FTH1P3, LANCL2, PUM2,
POC1B-GALNT4, MRM2, SMG8, DTD1, MBLAC2, NHSL1-AS1, DYM, PRKAR2A-AS1, LGALS8, RTRAF, FTO-IT1, EPG5, LRRC59, TNFRSF11A, PTENP1, RPL17, ADGRG4, VPS29, LOC100507412, ARHGAP9, ISOC1, PFKFB1, FAM227B, PSMC6, SNORA84,
ENTPD6, KCTD18, EOLA1, MTMR9, CABLES1, POLI, PTPN11, LDAF1, METTL2A, OXNAD1, EFL1, GNA13, CMAS, DHX29, ATP6V1B2, CCDC112, RFFL, NOL8, PBX3, GABBR1, FIGNL1, ANKRA2, LPGAT1, TRIM14, TGDS,
FNDC8, LILRB3, GARS1, RBAK-RBAKDN, ZNF674, LBX2, RLIG1, UTP15, ARMCX5, SEL1L, SPAG9, KBTBD8, GPN3, MPLKIP, C12orf60, PPIP5K2, LRP2BP, COX18, ACACA, TRIAP1, ORAI1, SLC1A4, SLC39A9, SEPSECS, TICAM2,
BTBD2, ANGPT2, RPS6KB1, ZNF19, DNAJC25-GNG10, SNORD98, SMAD2, TIPIN, RASA4CP, NDUFAF1, LDHC, APTX, USP13, PDCD7, LOC257396, DYNLL2, SLC25A18, POP5, MAN2A1, RNF113A, CDC26, SLC9A7, H2AC17, RBFA, FBXW4,
FGFBP3, NUDT4, CHD1, JMJD6, LYSMD4, ZNF460, ENOX2, UBL4A, CD55, WDHD1, MORF4L2-AS1, ZXDB, MIR4723, ZNF26, RNF138, TIMM9, RDH14, NACA2, RAD51C, MAP2K5, ZNF367, RPEL1, KIAA1586, RAD51B, LIAS,
HPS4, ERI1, POLDIP2, SLIRP-OT1, VPS4A, TMOD2, CSTF2T, AP4E1, ATMIN, LONP2, RASGRF1, MIR4667, CIDEC, PCNA-AS1, PPM1G, CCNA2, PHAX, SLF1, ANAPC5, MIR4737, CCAR2, INTS12, HNRNPH3, BTF3, TMED7-TICAM2,
SMIM15, RELCH, VTI1A, MLLT3, TMEM254-AS1, HMGN2P46, INTS14, LYSMD2, HUS1, SATL1, COG4, ARL4A, LOC728024, CDCA2, MBD1, ZDHHC6, EXOC5, CORIN, FERMT1, SNORA23, UBE3A, RAB21, SLC25A16, MTMR7, CREBL2,
DDX55, SOCS6, POLD2, ZNF573, ZNF699, RNFT1, MTREX, COPRS, MAN2B2, AGPAT5, SNORD67, ZNF337, DNAJC9, WDR41, COPS4, MARS1, FKTN, GGH, ADNP2, WASHC3, SEC23B, HYKK, LINC01023, FAM234B, TPGS2,
NBAS, EIF1AX, POLG, KXD1, PSMD10, C7orf25, PSMA2, GPN1, GGCT, CENPO, LINC00482, HSP90AA1, PDSS2, MRPS27, LOC100130746, IDH3A, ATG10, ATP5F1A, APOOL, SNX13, MAPKAPK5-AS1, FAM32A, XRCC4, DYRK4, KCTD2,
FBXO25, DDX56, MRPS17, LONP1, ZCCHC2, RALGAPA2, TFAM, CPSF2, HYPK, ANKRD13B, PLEKHA8, MTCP1, CIT, DLG5-AS1, TEFM, GHITM, PTGR3, PABIR1, SLC3A2, SETDB2, ARHGAP11A, DIS3L, MIR1178, SLC12A2-DT, KPNB1,
LOC100507033, SLC7A5, RAB8A, BBS7, TMEM167A, TTLL11, CNNM2, CLDND2, TMLHE, AASS, LINC01588, CMBL, NPC1, CBX3, EML6, TRAPPC6B, TMX4, CATSPER2, DRG2, LDHA, MAN1A1, KIFBP, ATP11B, GALNT1, DKC1,
ZSWIM4, SLC25A37, SUDS3, MRPL58, LOC100506596, ZXDA, SLC30A3, INMT-MINDY4, LOC100507520, OSBPL8, DDX3X, IAH1, SLC38A5, RIOK3, PDE8A, COMMD8, GTF2H2C, PSMD7, DERA, GP1BA, MPHOSPH9, TRUB1, UBAP1L, MAP3K4, SLC68A1,
MGARP, F8, RRM1, AMHR2, TRMT2B, PIM3, MINDY4, ABHD2, BC
